PMC3233530__F2
Homo sapiens, Harmonizome dataset PFOCR Pathway Figure Associations 2024

Insertional mutagenesis identifies multiple networks of co-operating genes driving intestinal tumorigenesis (Pathway Figure Optical Character Recognition, )

Study: PMC3233530
Link: https://pfocr.wikipathways.org/figures/PMC3233530__F2.html
Set type: pathway
Association: protein-pathway associations extracted from figures in published literature
Measurement: association by literature curation

Genes (22):
- ACVR1B (activin A receptor type 1B)
- ACVR2A (activin A receptor type 2A)
- BMPR1A (bone morphogenetic protein receptor type 1A)
- BMPR1B (bone morphogenetic protein receptor type 1B)
- BRAF (B-Raf proto-oncogene, serine/threonine kinase)
- CREBBP (CREB binding lysine acetyltransferase)
- GRB2 (growth factor receptor bound protein 2)
- KRAS (KRas proto-oncogene, GTPase)
- NODAL (nodal growth differentiation factor)
- PIK3C2A (phosphatidylinositol-4-phosphate 3-kinase catalytic subunit type 2 alpha)
- PIK3R1 (phosphoinositide-3-kinase regulatory subunit 1)
- PPP2R2A (protein phosphatase 2 regulatory subunit Balpha)
- RAF1 (Raf-1 proto-oncogene, serine/threonine kinase)
- RB1 (RB transcriptional corepressor 1)
- SMAD1 (SMAD family member 1)
- SMAD3 (SMAD family member 3)
- SMAD4 (SMAD family member 4)
- SMARCA4 (SWI/SNF related BAF chromatin remodeling complex subunit ATPase 4)
- TGFBR1 (transforming growth factor beta receptor 1)
- USP10 (ubiquitin specific peptidase 10)
- USP7 (ubiquitin specific peptidase 7)
- YWHAZ (tyrosine 3-monooxygenase/tryptophan 5-monooxygenase activation protein zeta)
